Organism: Saccharomyces cerevisiae S288C
Source: Saccharomyces Genome Database phenotype annotations

Genes whose perturbation gives this phenotype (8):
- KCC4 (serine/threonine protein kinase): null, classical genetics PMID:12773812
- MUB1 (MYND-type zinc finger protein MUB1): null, classical genetics, mild increase in resistance to SDS, a membrane-disrupting compound, relative to wt PMID:40165610
- PHO23 (Pho23p): reduction of function, systematic mutation set PMID:34663920
- PKC1 (protein kinase C): overexpression, classical genetics PMID:20070376
- RPC53 (DNA-directed RNA polymerase III subunit C53): reduction of function, systematic mutation set PMID:34663920
- SLT2 (mitogen-activated serine/threonine-protein kinase SLT2): reduction of function, systematic mutation set PMID:34663920
- SWI4 (SBF complex DNA-binding subunit SWI4): reduction of function, systematic mutation set PMID:34663920
- UTH1 (SUN family protein UTH1): null, classical genetics PMID:20070376

Phenotype: resistance to chemicals: increased (sodium dodecyl sulfate)
Parent terms: is a resistance to chemicals: increased
